Organism: Rattus norvegicus
Source: Gene Ontology annotations
Aspect: biological process
Evidence codes: ISO sequence orthology; ISS sequence or structural similarity

Genes annotated directly (2):
- Cntnap2 (contactin associated protein 2): involved in, ISO
- Cntnap1 (contactin associated protein 1): involved in, ISS; ISO

Genes annotated directly: acts upstream of or within, ISO (15):
Adarb1, Atp8a2, Cln8, Gaa, Gabrb3, Gch1, Glra1, Hexa, Large1, Mecp2, Pnkd, Prrt2, Scn1a, Slurp1, Tcf15

Further genes annotated to more specific terms (4):
- Fxn (frataxin)
- Gbx1 (gastrulation brain homeobox 1)
- Pou4f1 (POU class 4 homeobox 1)
- Tmem150c (transmembrane protein 150C)

GO term: neuromuscular process controlling posture
Any process in which an organism voluntarily modulates its posture, the alignment of its anatomical parts.
Identifier: GO:0050884
Synonyms: regulation of posture
Parent terms: is a neuromuscular process
Child terms with annotated genes: proprioception (5)
